# inositol hexakisphosphate 3-kinase activity

Organism: Aspergillus nidulans FGSC A4
Source: Gene Ontology annotations
Aspect: molecular function
Evidence codes: IEA electronic annotation

Catalysis of the reaction: ATP + 1D-myo-inositol hexakisphosphate = ADP + 3-diphospho-1D-myo-inositol (1,2,4,5,6)pentakisphosphate.

Genes annotated directly (1):
- ANIA_05797 (inositol polyphosphate kinase VIP1): enables, IEA

Identifier: GO:0052724
Parent terms: is a inositol hexakisphosphate kinase activity
